Disease: thrombocytopenia, anemia, and myelofibrosis
Species: Homo sapiens
Database: GenCC gene-disease validity submissions
Identifier: MONDO:0044316

Genes (1):
- MPIG6B (megakaryocyte and platelet inhibitory receptor G6b): definitive (autosomal recessive, ClinGen) PMID:17311996 PMID:23112346; strong (autosomal recessive, PanelApp Australia) PMID:27743390 PMID:29898956; definitive (autosomal recessive, LiferaOmics) PMID:27743390 PMID:29898956; supportive (autosomal recessive, Orphanet) PMID:29898956 PMID:38694137
